# negative regulation of abscisic acid biosynthetic process

Organism: Arabidopsis thaliana
Source: Gene Ontology annotations
Aspect: biological process
Evidence codes: IMP mutant phenotype

Any process that decreases the frequency, rate or extent of the chemical reactions and pathways resulting in the formation of abscisic acid.

Genes annotated directly (2):
- SAUL1 (senescence-associated E3 ubiquitin ligase 1): involved in, IMP PMID:19309463
- AT5G04760 (Duplicated homeodomain-like superfamily protein): acts upstream of or within, IMP PMID:30014159

Identifier: GO:0090359
Synonyms: negative regulation of abscisic acid biosynthesis
Parent terms: is a regulation of abscisic acid biosynthetic process; is a negative regulation of isoprenoid metabolic process; is a negative regulation of lipid biosynthetic process; is a negative regulation of alcohol biosynthetic process
Regulates: negatively regulates abscisic acid biosynthetic process
